aortic valve insufficiency
Homo sapiens, Harmonizome dataset DISEASES Text-mining Gene-Disease Association Evidence Scores

An aortic valve disease that is characterized by leaking of the aortic valve of the heart causes blood to flow in the reverse direction during ventricular diastole, from the aorta into the left ventricle. (Human Disease Ontology, DOID_57)

Set type: disease
Association: gene-disease associations from automated text-mining of biomedical literature
Measurement: association by text-mining

Genes (98):
SSX2IP, PRAC1, PTPRN2, NPPA, MLC1, FBN1, NOTCH1, FUT2, ACE, DUOXA1, PRB3, CA5B, HSPB8, UBR5, ALYREF, LATS2, MRAP, TRIM25, EFS, IGLV1-47, CRP, NPPB, CRCP, TBX5, SLC7A11,
PRIMA1, CYREN, VPS13D, GIN1, HLA-E, IGLV2-14, SIRPA, ARR3, PDP1, ONECUT3, SLC6A1, PIK3C2A, HLA-B, RNF34, FOXO4, CPSF4, GATA5, AATF, ELN, MON1A, PRTN3, MASP1, RHOF, CORIN, RFX1,
FBLN1, FN1, DLX5, NPR3, ACTA2, INVS, HLA-DOB, ACVR1, PDZK1IP1, CTF1, MASP2, NPPC, MAP9, APLNR, MRI1, TNNI3, CA2, DYNLT1, F7, MIXL1, ENPEP, GNB1, HP, ATP6AP2, HPR,
GALNS, KLF6, PLIN1, AAAS, HGS, TIMP4, BMP2, JUN, MTDH, RRM2, SRI, INA, VAV1, MYC, PTH, VWF, CPB1, MMP2, CAMK2G, IL31RA, APOH, FBN2, GUSB
